Organism: Mus musculus
Source: Enrichr library ESCAPE
Set type: gene sets from embryonic stem cell studies: binding targets, perturbation responses, interactions and screen hits
Resource: http://www.maayanlab.net/ESCAPE/

Genes (555):
40423 6820408C15Rik AA536717 Aaas Aars1 Abcg1 Acad11 Acot8 Actn2 Actr2 Actr3 Adat2 Adgrv1 Adnp Ago1 AI427122 Ajuba Akap19 Aldh7a1 Alg5 Alkbh3 Alkbh5 Ammecr1l Amt Anapc7
Ankrd26 Anxa11 Ap1g1 Aptx Arhgap12 Arhgdia Arid1a Arih1 Arl6ip6 Armc6 Asf1a Aspscr1 Atad2 Atf7ip Atg101 Atp1a1 Atp5f1c Atp5f1d Atp5mc2 Atpaf2 Rad54l Atxn2l Aurka AV312086 B3galt4
B4galt3 Banf1 Banp Bard1 Baz1b BC002199 BC017133 BC019943 BC020077 BC023814 BC026590 BC031781 BC046331 BC046404 BC049806 BC088983 Bckdha Bcs1l Blcap Bola2 Brca1 Brme1 Cacng2 Calm1 Camkmt
Camta1 Casz1 Ccdc171 Ccdc88a Ccnc Ccnt2 Cct6a Cd109 Cd164 Cdc42bpb Cdca5 Cdip1 Cdk12 Cdx1 Celsr3 Cenpu Cep120 Cep78 Cep85 Cetn3 Chchd2 Chd9 Chmp7 Cited2 Clasp1
Clstn2 Cltc Cnot10 Cnot8 Cnst Cog2 Commd2 Commd5 Copb1 Cope Cops4 Cops7b Coq3 Coro1b Cox20 Cpt1c Creb3 Crls1 Cstf2t Ctnnb1 Cul3 Cwc27 Cxxc4 Cyfip1 Dcp1a
Ddit3 Ddx54 Ddx55 Cr2 Dhrs7 Dhx38 Dhx40 Diaph1 Dll4 Dnai1 Dnajc11 Dnajc15 Dner Dnmt1 Dpy19l4 Dpysl2 Dtd1 Dtl Dync1i2 Ebi3 Edrf1 Eef1b2 Ehd3 Eif1ad Eif2b1
Eif4a2 Eif5 Ell Eloa Ephb4 Ercc2 Esrra Etnk2 Etv1 Exoc2 Exosc5 Exosc8 Fa2h Fam219a Fam229b Fau Fbxl19 Fbxo15 Fbxo22 Fbxo36 Fbxo8 Fchsd2 Ferry3 Fgf4 Fmc1
Fmnl3 Foxh1 Foxo3 Fra10ac1 Fubp3 Fxr2 Fzd10 Fzd8 G2e3 Gabarapl2 Gabpa Gadd45g Gatb Gcc1 Gclm Gcn1 Gcnt2 Gde1 Get1 Gga3 Gid4 Gins2 Gm5447 Gpc2 Gpx1
Gss Gstcd Gtf3c6 H2ac12 H2bc12 Hagh Hars1 Hars2 Hdac2 Hdac3 Hdac9 Hhip Hinfp Hmcn1 Hnrnpc Hnrnpu Hnrnpul1 Hormad2 Hs3st2 Hsd17b11 Hsf4 Hsp90aa1 Icam1 Id2 Idua
Ighmbp2 Rif1 Ints10 Ints12 Ints5 Ipo13 Ipo7 Irf9 Isg20l2 Itgb3bp Itpr3 Jag2 Jrk Junb Katnbl1 Kbtbd4 Kcnb1 Kcnt2 Kdm2b Kdm3a Kdm7a Khsrp Kif5a Kin Klhl5
Kpnb1 Kras Ldlr LENG4 Limk1 Lipe Liph Lmbrd1 Lmnb1 Lonp1 Lrp6 Lrrtm3 Lsm10 Lsm14a Ly86 Lzic Bap1 Man1b1 Maneal Map2k5 Map2k7 Map3k11 Mapk1 Mapk9 Mapkbp1
Matcap1 Matr3 Mau2 Med23 Megf9 Metrnl Mettl5 Mfsd11 Mgme1 Mkrn1 Mkrn3 Mllt6 Mlst8 Moap1 Mob4 Morc3 Mphosph6 Mrm2 Mrpl13 Mrpl21 Mrpl3 Mrpl45 Mrpl49 Mrpl58 Mrps18b
Mrps21 Mrps27 Mrps31 Msh2 Msl1 Msl3l2 Mt1 Mtbp Mtf2 Mtss1 Mtx2 Mxd4 Mycbp Mycn Nanog Napg Naxe Nbr1 Ndufa7 Ndufaf1 Ndufb3 Ndufs1 Neurog1 Nfat5 Niban3
Nid2 Nkiras2 Notch1 Nrarp Nsd1 Nsl1 Nudt9 Nup133 Nvl Oacyl Oga Or2b11 Oser1 Otud7b Paics Pan2 Pcnx3 Pdcd2 Pde8a Pex11b Pex13 Pex3 Phaf1 Phax Phf7
Phf8 Pipox Pknox1 Pla2g15 Platr26 Plekhg4 Pold1 Poldip3 Polm Polr2a Polr2d Pomp Pop7 Pphln1 Ppil3 Ppm1a Ppm1h Ppp1cb Ppp1r10 Ppp1r11 Ppp1r7 Ppp2cb Pradc1 Prdx2 Prepl
Prkcq Prkrip1 Prok2 Prpf40a Prr15l Prune1 Psmc2 Psmd9 Psmg1 Ptov1 Pum3 Pura Pxk Pycr2 Rab5if Rab7 Rab8a Rad23b Rad50 Rad51ap1 Rbm17 Rbm4b Rbpj Rcbtb1 Recql5
Rell2 Rfx1 Riok2 Rita1 Rnft2 Rpl3 Rpl36 Rpl5 Rpl8 Rpl9 Rplp0 Rplp2 Rprd2 Rps16 Rps28 Rps6ka1 Rps6kb1 Rptor Rras Sap30bp Sars1 Scap Scd1 Sec22b Sec23ip
Selenok Sema4b Sfpq Sfrp2 SFRS10 Shroom3 Rfc1 Slc1a5 Slc25a1 Slc25a39 Slc30a6 Slc33a2 Slc35f2 Slc39a13 Slc39a14 Slx1b Smarcd1 Smcr8 Smg1 Smg7 Smg8 Snapc5 Snrnp70 Sntb2 Snx5
Spast Sppl2b Spring1 Srek1ip1 Srp9 Srrm4 Srsf2 Ssrp1 St3gal4 Stag3 Stat1 Stk35 Stk38 Stmn2 Stx16 Sun1 Supt16 Supt20 Surf6 Syngr1 Tab1 Tbrg4 Tdrd12 Tefm Tex2
Tfb2m Tgfbr3 Timm44 Timm9 Tle4 Tln1 Tma16 Tmbim4 Tmco1 Tmem107 Tmem245 Tmem253 Tmem39a Tnpo3 Top3a Top3b Tor1b Tox4 Tpgs2 Tpm3 Tpst2 Trap1 Trib1 Trip12 Trub1
Tsc1 Tsen34 Tsen54 Tsnax Tssk3 Tssk6 Tubd1 Tut1 Txnl4b U2surp Uba5 Ubac2 Ubc Ube2t Ubxn6 Upp1 Usf1 Utp14b Utp3 Vamp1 Vamp4 Vti1a Washc1 Washc4 Wdr36
Wdr4 Wdr45b Wipi1 Wipi2 Wrap53 Xrn1 Yif1a Ykt6 Ylpm1 Ypel5 Ywhag Zbtb40 Zbtb44 Zc3h8 Zfp142 Zfp207 Zfp263 Zfp335 Zfp41 Zfp42 Zfp428 Zfp64 Zfp704 Zfp715 Zfp781a
Zfp869 Zfpl1 Zfyve1 Zkscan2 Zmiz2

Gene set: CHiP POU5F1-18555785
Study: PMID:18555785
